Gene list: PMC5013636-ncomms12601-s5.xlsx-TCF3-Groups TCF3
Species: Homo sapiens
Database: Enrichr library Rummagene transcription factors
Study: PMC5013636
Set type: gene sets mined from supplementary tables of open-access papers
Resource: https://rummagene.com/

Genes (712):
FOS, SEMA4B, ZNF852, AIG1, CKB, ANP32CP, MSC, TAS2R38, RGS7, PNCK, PSMC3IP, CYB5R4, LMO3, ROR1, SLC44A3, FCGBP, OLFML2A, ARRDC1, TMEM26, PCK1, DENND1B, ARHGEF38, MAZ, CNNM2, MEIS2,
PAK3, DSCAML1, ADCY8, DLG2, NRGN, UCHL5, PACSIN3, NR4A1, ASB2, FES, GFRA1, SH3RF1, PRSS3P2, ARHGAP26, PPTC7, GRM1, MCM7, PDCD10, GPD1L, PIP5K1B, NDRG4, FOSB, LRIG1, ITGB6, SLCO4C1,
MPPED2, PPARGC1A, PRSS3, TYMP, LAMC2, ANKHD1, S100A16, PDZD2, ANK3, HOXB7, PNPLA2, SQLE, NT5DC3, NFE2, JPT1, CXCL12, ERBB3, ANKRD22, SLC43A1, PAX3, LEMD1, SFTPC, ELOVL3, GPX2, ESRRG,
ALG10, TCP11L2, TAFA2, PLEC, DGKG, RBL1, GRIN2A, LTBP3, SLC60A1, NRXN3, HDGF, HSPBP1, CEP41, APBA1, SLC27A2, APOBEC4, SSX2IP, SLC24A2, RUNDC3A, CFL1, ARTN, GCH1, NECTIN1, MYOM3, ASS1,
MDK, CACNA2D3, WNT9B, DUSP9, CYP1B1, FGF9, RUNX1T1, NRIP3, BNC2, APOA2, NRXN1, ARVCF, F12, GIPC1, AKAP12, TMED9, HIF1A, TACC2, PTPRO, CPNE1, PCP4, CAMK2B, JADE1, MATN4, TLX2,
FGD4, MYBPC3, CELF3, ITGA7, CCM2, SMTNL2, NTRK2, FXYD1, RBM47, KLF4, SERTAD4, ERBB4, TMEM65, MFAP2, HYCC1, COL22A1, TNS1, ADAM10, FAM110A, ATP6V0A4, SLAMF7, POC1A, ENTPD3, GPA33, TSC22D3,
EYA4, VDR, COBL, CHRNA1, RAB26, SHARPIN, GAB4, ITGA6, MAPK12, TMOD1, ELOVL1, PDE4B, CSRNP1, PTHLH, RAC2, ABLIM3, NGFR, BCL11A, MB, TMEM116, GATA2, HPDL, ACAA2, FGF1, SV2A,
PAQR5, LONRF3, WNT3A, RIMKLA, SHANK2, NOL4, ADRB1, CRLS1, BEST3, NTN4, SSBP2, OXR1, SPRY2, MFNG, IPO13, CLCNKA, DLL1, SRMS, KCNK13, BEST2, DOC2A, CHRNE, GFAP, TRIM8, LGALS3BP,
PCGF1, CDON, SYNPO2L, SLCO3A1, CLCNKB, TMEM69, SSTR1, S100A9, MTSS2, NEGR1, SLC4A1, SAMD1, ODC1, ADAMTS17, TXNDC12, STK40, CD79A, JAG1, TRIM59, AMD1, CCDC78, NUP62, RNF152, DUSP5, ATP13A1,
RFC1, GRPEL2, FHL3, LTBP2, FGF22, NRK, NALF2, FGF13, RPS27A, GGN, PADI4, EML1, TNNC2, CITED2, GDNF, NBEA, SACK1H, ADAMTS15, FDPS, TEF, GNGT1, SV2B, DMD, PDLIM3, TUBA1C,
CNFN, SCN2B, PER1, SLCO2A1, PLA2G6, CCDC148, ABCA2, GABRA3, PLK4, GAB2, ZBTB21, MFAP4, CXXC5, FGFRL1, CDH3, P3H2, ATP13A2, BMP3, STYXL1, LMO1, DAGLA, HCN3, NETO2, OPHN1, FSCN2,
SELENOP, CA10, LPAR3, GJB6, CHRM1, MUSK, SSTR3, FBP1, DSG2, RPA3, NTF3, CORO2B, SRGAP2, EXOSC3, DCLK2, ALCAM, USP54, ATF5, EPS8, NFIX, RNF128, FHOD1, CLDN8, CNTN5, ADD3,
CER1, AMOT, SGIP1, KBTBD8, CMTM8, TGM1, TMTC2, NNAT, PDE2A, PKP3, SRGAP1, LYPD1, OSBPL7, KCNK10, SELL, PAFAH1B3, RASAL1, RTN4, MASP1, SCARA5, SPTBN5, TNFRSF12A, LRRN4CL, TAC1, EFEMP1,
SLC6A11, CDC14A, GATA3, CPEB3, ELAPOR1, KANK3, NCOA5, DOK7, PITX1, RBP1, SNAP25, DPF3, SOX12, BMPR1B, OVOL1, FAM162A, SH2D3C, TNFRSF21, DNMT3B, JAZF1, POU2F3, TRMT9B, EIF4EBP1, MYLK2, WNK2,
SHH, PRDM16, LBR, ELL3, BCL2, CNTN4, ACVR2A, NCAM1, E2F3, LIMA1, TAS1R1, SSBP3, RIMS2, EIF2AK3, YARS1, SRM, PLAAT3, UBXN10, ACLY, TUBA4A, TEAD2, SMOC1, WNT3, ANGPTL7, BCL6,
MMP11, CRACR2B, POLR3G, RGS17, PLOD2, SPRED2, ARHGAP24, STK32C, RNF122, SP6, NCDN, SLC7A8, MAPT, EMILIN3, LMOD1, ZIC2, GRM8, PPARA, PIK3R1, TACC1, NXPH1, PLCB3, KCNIP2, NEBL, RFX3,
CHD2, LRP5, TNNT3, CCDC88B, TLCD4, POU2AF1, SCAMP5, GPT, PLEKHH3, KCNQ3, NPAS2, PRKCQ, SELENOK, ABTB2, HIVEP3, CLSTN3, ADRA1A, ITGA3, KRT17, NGF, GALE, ITPR2, ALDH1A2, PROX1, TLE1,
TMSB10, LLGL2, SORBS2, NPR1, MAGI1, LRAT, SNX25, SPEG, YBX3, RHOD, MPHOSPH9, FBXL6, ACVR1B, NR3C1, APLN, KRT19, ADAMTS19, WWC1, PRKAG2, FBXL16, OSR1, UBE2L6, ACTA1, ZKSCAN7, AHCYL1,
ZDHHC2, SFRP1, AMMECR1, JUP, FGF11, STX1A, SLC25A35, DHRS3, YBX2, MAP3K5, UBE2D1, ACADSB, SKP2, SRCIN1, PRSS2, DLL4, MYLK, POU3F3, ENGASE, KIT, SCG5, GPR156, LSR, DAAM1, SCUBE2,
TAGLN2, GMPR, S100A14, SIM2, WNT6, SEMA6A, RASL12, VGLL1, SIX2, PTGFR, ARRDC3, CADM2, SLC27A6, SYNE1, IGF2BP1, RASD2, KCNH7, SASH1, SYNGR1, CALB1, ENOX2, VKORC1L1, HSD11B2, RAG1, TCF15,
GRIN1, MIPEP, YWHAZ, RORC, CMTM4, CHAC1, TCF7, EGF, H6PD, HOXA1, PHYHIP, CCNJL, BMP4, SYT4, GATM, FBLIM1, CLDN3, NPTX2, XYLT1, TDRKH, CLCN1, ADAM12, DCAF17, IQGAP2, GRIK3,
KCNQ4, GLI2, RUNX1, CACNA1E, AXL, MAPK10, DDAH1, UNC13D, CTPS2, GPD1, LY6H, BICDL1, MTSS1, SERINC2, CALM1, RGS6, UCHL3, DCN, CAVIN2, SSBP4, MYOCD, SEMA3A, MLLT3, PSME1, NR4A2,
SH3BGRL2, KCNN2, RTN3, AP1S1, STMN2, TMEM95, NOS1, CA9, PRELP, TNNI1, ST3GAL5, SYT1, MND1, ACOX3, GRIK5, SLC1A7, TOX2, GCNT3, SLC7A11, NRG2, GABRG2, PLXNC1, UBE2E1, ANKHD1-EIF4EBP3, NR3C2,
CDYL2, DIO3, AK3, KIF13B, KCND3, ANK2, TRIM55, LRRC8D, FUCA2, GAPDH, LYSMD2, FOXI1, HMGCS1, PIGR, SMAD3, BMX, ASF1B, PODN, FCMR, CDCP1, PRSS1, FOXA1, CDKN1C, CASQ1, DGKI,
ZFP36L1, RNF19A, CLDN5, SLITRK3, NTRK3, KCNA5, RAPGEF5, IRX2, ALG10B, PIK3CD, NPPC, ASPNAT, KRT15, TSLIG3A, MRGPRF, SNX10, MMP16, CNKSR2, FZD4, NR4A3, LPL, SORBS1, ME3, RASGEF1B, STK26,
ERN1, HOXB6, SOX15, PARD3B, WNT10A, MYH14, SORBS3, LRRN1, LRFN5, SYTL1, SOX17, SLIT2, FGF7, TMEM151A, PDE11A, GADD45B, RGS3, CASZ1, SMARCA2, PDLIM2, DENND3, HSD11B1, AKAP1, MGAT4B, SLC4A8,
GUCY1A1, IL11RA, NFKBID, HS6ST3, CRELD1, IER5L, SIK2, ZBTB16, KCND1, PALM, EBF1, ETV1, IGSF1, RAB22A, SMOC2, FBXO32, LMF1, IRX6, PGM5, SOX10, CNOT6L, GJB2, JMJD1C, ETS2, THRA,
DGKD, LMX1A, FA2H, STRA6, HYOU1, MYLIP, PPARGC1B, RRAGD, VAMP2, ENHO, NR1H3, OTX1, KTN1, CRAT, RIN1, ADAMTS20, SOCS3, ANKRD13B, SULF1, IP6K3, ZNF205, ITGB4, RELL2, MAP1A, TSPAN8,
IRF2BPL, ANP32A, STK32A, DUSP4, KLF15, RGMA, PIGW, MTUS1, SLC4A10, CACNA2D2, FAM81A, SFN
